Transcription factor: NPAS3 (neuronal PAS domain protein 3)
Species: Homo sapiens
Database: ChEA3 tissue library, liver
Content: genes co-expressed with the factor in samples of this tissue

Co-expressed genes (300):
NOVA2 FEZF2 RPL18AP14 SKOR2 POU3F2 ZFHX3 FOXB2 STUM POU3F3 SP8 NPM1P11 TAS2R41 RP11-424I3.1 NMNAT1P1 HMGB3 ZIC5 TSPAN7 RP11-1074O12.1 RP11-472F19.1 THAP12P7 KRT19P4 TSHR AC007327.6 AKAP6 RP4-631H13.5
OR13C4 ANKRD30BL CTD-2540L5.9 ERVW-1 CR848007.5 INSM2 OR7E100P MDGA2 DPRXP3 TOGARAM1 OR13C1P HSPE1P11 CBX5P1 HS3ST4 SEPTIN7P1 RP11-703P11.1 CTD-2560C21.1 RPL7AP6 AC011742.3 COL6A6 RP11-160A9.3 RP11-212D19.5 CRPPA PTPN2P2 RP11-176H8.1
HMGN1P3 HNRNPA1P29 OR13C9 KLHL28 RP11-106E7.1 SETP17 RAD23BP1 OR5AK4P BANF1P1 CTNNA3 ATP8A2P2 RP11-647O20.1 CPEB2 RPL21P23 RP11-99A14.1 TUBBP10 ADCYAP1R1 AL109923.1 RPS16P5 CH17-219N22.1 NDFIP1P1 KIAA0825 RP11-6J24.3 TRAJ6 RP11-201O14.2
ZP2 AC004022.8 AADACL2 REPS2 HMGB3P9 ENSAP2 RALGAPA1 SNRPEP4 NUS1P1 NDUFA8P1 KRT27 RP11-676M6.1 KCTD18 AC096949.1 DCD RPL7AP2 RP11-109N23.1 NCAM2 HECTD1 HSPE1P19 LOC100421166 AP4S1 KB-1410C5.1 TREML5P PHKBP2
NEK10 SLC2A3P4 AC073069.2 RP11-349A22.2 LRTM1 RP11-603K19.1 RP3-425P12.4 FOXF2 KCNT2 TRAV40 SPATA31G1 AC005086.3 RP11-621H8.1 CYCSP43 RP11-347C12.9 RPS20P5 REDIC1 MS4A2 RP3-377O6.2 CXXC4 TRBV29OR9-2 STRN3 TRAV34 ZSWIM1 GJE1
PDCL2P2 RP1-144C9.2 TRAJ26 PPM1A TRAJ21 TRAJ17 ACVR2A RP11-740N7.3 MTCO3P21 MRPL57P8 MTND4LP9 HNRNPA1P54 ST8SIA1 SAG GTF2IRD2P1 EFCAB3 SYF2P2 RP5-1163L11.2 HIVEP1 TRAJ12 LCA5L MTCO2P33 LSM1P1 STYX P2RY14
SUMO2P14 GCNT1P3 CUL4AP1 FBXO33 SLC1A2 HMGB3P1 ERVFRD-1 YBX1P3 XXCOS-LUCA11.5 AC096921.2 RNFT1P2 RP4-808O4.2 RP11-484L7.1 RP11-317N8.4 DPPA4 SNX18P4 GSTT4 RP11-270F18.2 RP11-337A23.5 AL358113.1 RP11-263C24.3 PHLDB2 KAT7 TRAPPC6B KCNS2
ZC2HC1B ADRA1A CTD-2114J12.1 RP4-791C19.1 RCC2P7 PHB1P7 RP1-261D10.1 ANKS1B TTC39B AC006499.1 RP11-447L10.1 TRAJ13 DAW1 HIGD1AP6 CIMIP7 RP11-15H20.2 FOXB1 RPL12P47 RP11-829H16.5 RP11-184C23.4 SEPTIN7P5 TNR RP11-318G8.1 AC006994.1 CTD-2265D6.2
MAGOH3P RP11-767L7.2 CAPS2 DPY19L1P2 RP11-484L7.2 RP11-511B23.4 SLITRK2 MRPL51P2 RNF150 STK3 LRRTM3 TTC7B RPL35AP3 UBA52P8 RP11-849F2.10 MTND4P19 RP11-345J4.3 RP11-557J10.3 CTD-2278B20.1 COX6A1P3 GSG1L TRAV12-1 PALM2AKAP2 KLLN SUMO2P8
AP000857.2 RP1-34L19.1 RP11-277I20.2 RP11-18B3.3 RP11-410C4.2 RP11-146D12.6 RP11-327I22.3 BTLA CTC-325H20.7 OR5B21 KIAA0586 CTB-159G17.4 CIMAP1C RP11-479F13.1 NEK1 SETP10 CH17-472G23.4 CHRM5 CELF4 ANKRD34C RPL19P14 AC000367.1 PDZD9 PPIAL4G TRAJ7
TRAJ27 RP11-407P18.1 ELOA3DP CDH19 MINAR2 NPM1P29 NEMF FAM177A1 CNN2P8 AC006499.4 MTCYBP23 RP11-473P24.2 ZNF462 RP11-629F19.1 FFAR2 TRIM39-RPP21 RP3-399J4.4 SYDE2 PTGIR RAD17P2 ABC7-42418200C9.1 RP11-51L5.5 EEF1A1P31 GLDCP1 BRWD1P3
ICA1L GASK1A TRIP11 AP3B2 RP11-157L3.3 ENOX1 LAGE3P1 AC004022.7 ZBTB20 AC003080.4 RP11-959F10.6 MYL6BP1 DNAL1 LRRC74A AP000445.1 CPEB3 HSPA8P6 OR9Q1 ZMYND19P1 RP11-536P16.2 GPALPP1 WDR49 ANGPTL1 FOXO1 TRIM51
